HOXD1 (homeobox D1)
Homo sapiens, ChEA3 tissue library, all tissues

Content: genes co-expressed with the factor in samples of this tissue

Co-expressed genes (300):
SPO11, SHCBP1L, DCAF4L1, AC004381.6, SYCP1, TDRD6, SPATA22, SMC1B, TEX13D, RAD51AP2, HERC5, DDX4, STK31, PSMA8, DAZL, SLC25A31, C14orf39, ZCWPW1, EID3, RNF113B, TDRD9, SYCP3, MEOX2, FKBP6, MAJIN,
RP11-296A16.1, DMRTC2, TEX14, BUB1, ANKRD31, MATR3, PHF8, CH507-216K13.1, KASH5, MAEL, TEX12, TDRD5, SIX1, CTAGE9, RBMXL2, ALG13, HDGFL1, AXDND1, CTD-2200P10.1, HOXD10, DSG4, DNAJA4, PAGE2B, CTAGE14P, RBM46,
NKX2-4, TP53TG3B, MEIKIN, TSPYL6, DKK2, PNMA5, MEIOB, JADE3, INCA1, DZIP3, IQCB1, ZNF541, SYCE1, ANKRD26P1, HORMAD2, AC009336.19, SOSTDC1, TRAPPC8, BNC1, C18orf63, RPL7L1P5, C5orf47, URI1, SYCP2, SOHLH1,
RIBC2, DMRTB1, SCN4B, ANHX, SPG7, HOXD9, HOXD4, CDC50B, NIPBL, HDAC6, TEX30, FZD1, AC104131.1, HORMAD1, ADAD1, CHCT1, RP11-763B22.7, HOXC12, HSF2, CXorf58, GYG1, AC133551.1, KCNV2, ANKRD7, GTF3C3,
ESCO2, USP6, MAGEC1, LRRIQ3, KDM5B, TRMT1L, AFTPH, CCDC73, CAMSAP1, POU4F2, HOXD3, PRDM6, USP32P2, TOPAZ1, TDRKH, AL450992.6, PTK2, PARP6, ZNF318, DRD5P2, PSMD10, TRIM50, STAU1, TAF4B, DDX43,
FBXO47, TMTC2, HOXC11, HOXD8, SPDYA, CCNB3, TP53TG3F, GPHA2, SLC4A1AP, RPS3AP35, WIF1, BRD8, CCDC172, SLC6A10P, CXADRP3, RP11-34P13.15, MEOX1, OSBP, RAB41, GDPD4, MAP7D2, CDR2, TRIP12, DNAJB6, MSL1,
EPHA5, GNAT2, STAG3, CDRT15P14, LRRC66, YTHDF2, PAN2, UBE2Q1, ATP8B5P, MAGEB2, ARMC8, SUGP2, SLC4A9, DPEP3, PRSS50, ZC3H11A, FAM217A, TESMIN, GPAT2, ADGRA3, RNF182, VCX3B, DDX23, PTF1A, NUP210L,
ALDH1A2, GDI2P2, CCT4, BTBD6, TDRD15, PKDCC, PCDHGB1, MEX3C, WASF1, EMILIN3, BBS2, ADAMTSL1, HSPH1, VN1R87P, PRPS1P2, EIF5, KARS1P2, KANK4, TMPOP2, TEX15, SPESP1, HOXC10, NUP93, SOX30, HERC2,
RASA1, ZFAND6P1, HOXA1, CALHM3, USO1, SMC4, WDR47, EIF4G3, RNF215, SACK1D, PAQR9, MED14, TMEM117, PER3, RP11-402P6.13, TGFB2, H1-6, HENMT1, AC136612.1, MEIOSIN, ALKBH5, FMR1, CDC16, PPM1B, MAGEA4,
RP11-154P18.2, DCAF4L2, SP7, PRKD3, CCDC178, PRR20C, EIF4A2, RP3-425P12.4, RP11-60C6.5, CBLB, CALR4P, RP11-454P7.3, AC136616.1, ANXA1, TKTL2, PXT1, PHKA2, TNFRSF19, AOC2, HERC2P2, UBE3A, NR2F1, CLEC1A, LONRF1, PNLDC1,
COP1, AHSG, SIX4, ENPP6, RP5-1115A15.2, LHB, KCNE2, COL5A2, BNIP3P5, DDX42, USP9X, KDM4D, HUS1B, HOXD11, REC114, TDRD10, FBXO43, KRT18P28, SMCO2, CAPRIN2, TEX11, BRD7, RPL23AP4, COX8C, BX842568.2,
DCAF12L1, NOL8, PLEKHG4, IGHVII-44-2, LEMD3, TBX2, UBR5, CCT2, RP6-24A23.6, NR2F2, TSPAN9, CENPU, ADNP2, FAM162B, CCDC150, DCAF12L2, ACADM, BEND7, HCRTR1, CCT5, RAB3IP, AGAP6, HFM1, NFS1, MERTK
